PIP2(18:2(9Z,12Z)/20:2(11Z,14Z))
Homo sapiens, Harmonizome dataset HMDB Metabolites of Enzymes

Link: http://www.hmdb.ca/metabolites/HMDB10105
Set type: metabolite
Association: protein-metabolite associations by manual literature curation
Measurement: association by literature curation

Genes (80):
- ACAP1 (ArfGAP with coiled-coil, ankyrin repeat and PH domains 1)
- ASAP1 (ArfGAP with SH3 domain, ankyrin repeat and PH domain 1)
- ATP10A (ATPase phospholipid transporting 10A (putative))
- ATP10B (ATPase phospholipid transporting 10B (putative))
- ATP10D (ATPase phospholipid transporting 10D (putative))
- ATP11A (ATPase phospholipid transporting 11A)
- ATP11B (ATPase phospholipid transporting 11B (putative))
- ATP11C (ATPase phospholipid transporting 11C (ATP11C blood group))
- ATP8A1 (ATPase phospholipid transporting 8A1)
- ATP8A2 (ATPase phospholipid transporting 8A2)
- ATP8B1 (ATPase phospholipid transporting 8B1)
- ATP8B2 (ATPase phospholipid transporting 8B2)
- ATP8B3 (ATPase phospholipid transporting 8B3)
- ATP8B4 (ATPase phospholipid transporting 8B4 (putative))
- ATP9A (ATPase phospholipid transporting 9A)
- CAVIN2 (caveolae associated protein 2)
- INPP5D (inositol polyphosphate-5-phosphatase D)
- INPPL1 (inositol polyphosphate phosphatase like 1)
- PIGA (phosphatidylinositol glycan anchor biosynthesis class A)
- PIGB (phosphatidylinositol glycan anchor biosynthesis class B)
- PIGC (phosphatidylinositol glycan anchor biosynthesis class C)
- PIGF (phosphatidylinositol glycan anchor biosynthesis class F)
- PIGG (phosphatidylinositol glycan anchor biosynthesis class G (EMM blood group))
- PIGH (phosphatidylinositol glycan anchor biosynthesis class H)
- PIGL (phosphatidylinositol glycan anchor biosynthesis class L)
- PIGM (phosphatidylinositol glycan anchor biosynthesis class M)
- PIGN (phosphatidylinositol glycan anchor biosynthesis class N)
- PIGO (phosphatidylinositol glycan anchor biosynthesis class O)
- PIGQ (phosphatidylinositol glycan anchor biosynthesis class Q)
- PIGS (phosphatidylinositol glycan anchor biosynthesis class S)
- PIGT (phosphatidylinositol glycan anchor biosynthesis class T)
- PIGU (phosphatidylinositol glycan anchor biosynthesis class U)
- PIGV (phosphatidylinositol glycan anchor biosynthesis class V)
- PIGW (phosphatidylinositol glycan anchor biosynthesis class W)
- PIGX (phosphatidylinositol glycan anchor biosynthesis class X)
- PIGY (phosphatidylinositol glycan anchor biosynthesis class Y)
- PIGZ (phosphatidylinositol glycan anchor biosynthesis class Z (Gwada blood group))
- PIK3C3 (phosphatidylinositol 3-kinase catalytic subunit type 3)
- PIK3CA (phosphatidylinositol-4,5-bisphosphate 3-kinase catalytic subunit alpha)
- PIK3CB (phosphatidylinositol-4,5-bisphosphate 3-kinase catalytic subunit beta)
- PIK3CD (phosphatidylinositol-4,5-bisphosphate 3-kinase catalytic subunit delta)
- PIK3CG (phosphatidylinositol-4,5-bisphosphate 3-kinase catalytic subunit gamma)
- PIP4P1 (phosphatidylinositol-4,5-bisphosphate 4-phosphatase 1)
- PIP4P2 (phosphatidylinositol-4,5-bisphosphate 4-phosphatase 2)
- PISD (phosphatidylserine decarboxylase)
- PITPNA (phosphatidylinositol transfer protein alpha)
- PITPNB (phosphatidylinositol transfer protein beta)
- PITPNC1 (phosphatidylinositol transfer protein cytoplasmic 1)
- PITPNM1 (phosphatidylinositol transfer protein membrane associated 1)
- PITPNM2 (phosphatidylinositol transfer protein membrane associated 2)
- PITPNM3 (PITPNM family member 3)
- PLA1A (phospholipase A1 member A)
- PLCB1 (phospholipase C beta 1)
- PLCB2 (phospholipase C beta 2)
- PLCB3 (phospholipase C beta 3)
- PLCB4 (phospholipase C beta 4)
- PLCD1 (phospholipase C delta 1)
- PLCD3 (phospholipase C delta 3)
- PLCD4 (phospholipase C delta 4)
- PLCE1 (phospholipase C epsilon 1)
- PLCG1 (phospholipase C gamma 1)
- PLCG2 (phospholipase C gamma 2)
- PLCH1 (phospholipase C eta 1)
- PLCH2 (phospholipase C eta 2)
- PLCXD1 (phosphatidylinositol specific phospholipase C X domain containing 1)
- PLCXD2 (phosphatidylinositol specific phospholipase C X domain containing 2)
- PLCXD3 (phosphatidylinositol specific phospholipase C X domain containing 3)
- PLCZ1 (phospholipase C zeta 1)
- PLEKHA8 (pleckstrin homology domain containing A8)
- PLSCR1 (phospholipid scramblase 1)
- PLSCR2 (phospholipid scramblase 2)
- PLSCR3 (phospholipid scramblase 3)
- PLSCR4 (phospholipid scramblase 4)
- PLSCR5 (phospholipid scramblase family member 5)
- PLTP (phospholipid transfer protein)
- PREX1 (phosphatidylinositol-3,4,5-trisphosphate dependent Rac exchange factor 1)
- PTDSS1 (phosphatidylserine synthase 1)
- PTDSS2 (phosphatidylserine synthase 2)
- PTEN (phosphatase and tensin homolog)
- TPTE2 (transmembrane phosphoinositide 3-phosphatase and tensin homolog 2)
